Organism: Homo sapiens
Source: Enrichr library DisGeNET
Set type: genes associated with a disease
Resource: https://www.disgenet.org

Genes (92):
DDOST, SMC1A, MECP2, PIK3R1, ARID1B, SETD5, CUL4B, VPS13B, HBA1, SRPX2, CDK5RAP2, UPB1, B3GALNT2, ASAH1, ZDHHC9, FOXG1, POMT2, MFSD2A, RAD21, SHC2, PLPBP, CPT1A, RAI1, GBA1, GPC3,
BBS4, NIPBL, RAB39B, SLC13A5, MED12, TREM2, LARGE1, RNF216, MKKS, PAX1, AGA, REG1A, EYA1, DYM, TTPA, FMR1, GPC4, WASHC5, UPF3B, ABCB7, TBX1, ACOX1, FOXP1, VHL, MYH3,
MANBA, OPHN1, GATA2, TYROBP, CTNNB1, STIM1, CYP27A1, IQSEC2, FH, PNPLA6, RPS6KA3, SDCCAG8, SRCAP, FKRP, HDAC8, ALDH7A1, CCDC22, FOXP2, SMC3, POMGNT1, CHAMP1, GDF5, ZC4H2, FLII, ITGA4,
NALCN, POMT1, HBA2, NECTIN1, ARG1, ORAI1, DEAF1, BBS1, GMPPB, KMT2A, TUBGCP5, FKTN, NEU1, SAMD9L, TFAP2A, GRIN2A, NIPA2

Gene set: Speech Disorders
